Organism: Mus musculus
Source: Alliance of Genome Resources disease annotations
Evidence codes: IEA electronic annotation

Associated genes (1):
- Flna (filamin, alpha): implicated via orthology, IEA based on FLNA (Hsa)

Disease: X-linked cardiac valvular dysplasia
A heart valve disease characterized by multivalvular dysplasia and regurgitation with more severe phenotypes in hemizygous males compared to heterozygous females that has material basis in mutation in the FLNA gene on chromosome Xq28.
Identifier: DOID:0111765
Synonyms: congenital valvular heart disease; CVD1; CVDPX; Dystrophie valvulaire associee a FLNA; EDS 5; EDS5
Parent terms: is a X-linked monogenic disease; is a Ehlers-Danlos syndrome; is a congenital heart disease; is a Myxoma; is a mitral valve prolapse
